Set: Warfarin
Species: Homo sapiens
Database: Enrichr library MAGMA Drugs and Diseases
Set type: genes mapped to variants associated with a trait
Resource: https://github.com/nybell/drugsets/tree/main/DATA/GENESETS

Genes (36):
- VKORC1 (vitamin K epoxide reductase complex subunit 1)
- PROC (protein C, inactivator of coagulation factors Va and VIIIa)
- HNF4A (hepatocyte nuclear factor 4 alpha)
- NEDD4 (NEDD4 E3 ubiquitin protein ligase)
- CYP3A7 (cytochrome P450 family 3 subfamily A member 7)
- VWF (von Willebrand factor)
- STX1B (syntaxin 1B)
- DNMT3A (DNA methyltransferase 3 alpha)
- ALB (albumin)
- APOB (apolipoprotein B)
- CYP2C9 (cytochrome P450 family 2 subfamily C member 9)
- DDHD1 (DDHD domain containing 1)
- UGT1A1 (UDP glucuronosyltransferase family 1 member A1)
- BGLAP (bone gamma-carboxyglutamate protein)
- STX4 (syntaxin 4)
- CYP4F11 (cytochrome P450 family 4 subfamily F member 11)
- CYP1A2 (cytochrome P450 family 1 subfamily A member 2)
- GATA4 (GATA binding protein 4)
- THBD (thrombomodulin)
- APOE (apolipoprotein E)
- TP53 (tumor protein p53)
- PROS1 (protein S)
- NR1I3 (nuclear receptor subfamily 1 group I member 3)
- CYP3A4 (cytochrome P450 family 3 subfamily A member 4)
- GAS6 (growth arrest specific 6)
- ABCB1 (ATP binding cassette subfamily B member 1)
- CYP1A1 (cytochrome P450 family 1 subfamily A member 1)
- CYP2C19 (cytochrome P450 family 2 subfamily C member 19)
- CYP3A5 (cytochrome P450 family 3 subfamily A member 5)
- VDR (vitamin D receptor)
- FPGS (folylpolyglutamate synthase)
- VKORC1L1 (vitamin K epoxide reductase complex subunit 1L1)
- NQO1 (NAD(P)H quinone dehydrogenase 1)
- ASPH (aspartate beta-hydroxylase)
- PRSS53 (serine protease 53)
- MTHFR (methylenetetrahydrofolate reductase)
